nucleocytoplasmic transport
Homo sapiens, Gene Ontology annotations

The directed movement of molecules between the nucleus and the cytoplasm.

Identifier: GO:0006913
Parent terms: is a nuclear transport
Child terms with annotated genes: nuclear export (138); import into nucleus (98)
Aspect: biological process
Evidence codes: IBA biological aspect of ancestor; IDA direct assay; IEA electronic annotation; IMP mutant phenotype; ISS sequence or structural similarity; NAS non-traceable author statement; TAS traceable author statement

Genes annotated directly (38):
- AAAS (aladin WD repeat nucleoporin): acts upstream of or within, IDA PMID:12730363 | involved in, NAS PMID:27016207
- AHCTF1 (AT-hook containing transcription factor 1): involved in, NAS PMID:27016207
- ANP32A (acidic nuclear phosphoprotein 32 family member A): involved in, NAS PMID:11555662; IDA PMID:11729309; IBA
- ANP32CP (acidic nuclear phosphoprotein 32 family member C, pseudogene): involved in, IBA
- CITED1 (Cbp/p300 interacting transactivator with ED-rich tail 1): involved in, IDA PMID:16864582
- GLE1 (GLE1 RNA export mediator): involved in, NAS PMID:27016207
- NDC1 (NDC1 transmembrane nucleoporin): involved in, NAS PMID:27016207
- NPM1 (nucleophosmin 1): involved in, TAS PMID:12080348; IDA PMID:16041368
- NUP107 (nucleoporin 107): involved in, NAS PMID:27016207
- NUP133 (nucleoporin 133): involved in, NAS PMID:27016207
- NUP153 (nucleoporin 153): involved in, NAS PMID:27016207
- NUP155 (nucleoporin 155): involved in, NAS PMID:27016207; IEA
- NUP160 (nucleoporin 160): involved in, NAS PMID:27016207; IEA
- NUP188 (nucleoporin 188): involved in, NAS PMID:27016207
- NUP205 (nucleoporin 205): involved in, NAS PMID:27016207; TAS PMID:9348540
- NUP210 (nucleoporin 210): involved in, NAS PMID:27016207
- NUP214 (nucleoporin 214): involved in, NAS PMID:27016207
- NUP35 (nucleoporin 35): involved in, NAS PMID:27016207; IEA
- NUP37 (nucleoporin 37): involved in, NAS PMID:27016207
- NUP42 (nucleoporin 42): involved in, NAS PMID:27016207
- NUP43 (nucleoporin 43): involved in, NAS PMID:27016207
- NUP50 (nucleoporin 50): involved in, NAS PMID:27016207
- NUP54 (nucleoporin 54): involved in, NAS PMID:27016207
- NUP58 (nucleoporin 58): involved in, NAS PMID:27016207; IEA; IBA
- NUP62 (nucleoporin 62): involved in, NAS PMID:27016207
- NUP85 (nucleoporin 85): involved in, NAS PMID:27016207
- NUP88 (nucleoporin 88): involved in, NAS PMID:27016207; IEA
- NUP93 (nucleoporin 93): involved in, NAS PMID:27016207
- NUP98 (nucleoporin 98 and 96 precursor): involved in, NAS PMID:27016207; TAS PMID:9348540; IEA
- POM121 (POM121 transmembrane nucleoporin): involved in, NAS PMID:27016207
- RAE1 (ribonucleic acid export 1): involved in, NAS PMID:27016207
- RANBP2 (RAN binding protein 2): involved in, NAS PMID:27016207
- RGS14 (regulator of G protein signaling 14): involved in, ISS; IEA
- RSRC1 (arginine and serine rich coiled-coil 1): involved in, ISS
- SEC13 (SEC13 homolog, nuclear pore and COPII component): involved in, NAS PMID:27016207
- SEH1L (SEH1 like nucleoporin): involved in, NAS PMID:27016207
- TPR (translocated promoter region, nuclear basket protein): involved in, NAS PMID:27016207
- XPO1 (exportin 1): involved in, IMP PMID:11000203

Genes annotated directly: involved in, IEA (9):
NUTF2, XPOT, NXT2, NUP62CL, XPO7, RANBP1, RANBP17, NXT1, RAN

Shown not to apply (1):
- RBM15B (RNA binding motif protein 15B)

Complexes and other annotated entities (1):
- Nuclear pore complex: involved in, NAS PMID:27016207

Further genes annotated to more specific terms (169):
SEM1, PHAX, ZC3H11B, THOC3, THOC2, CBLB, PPP1R10, KPNB1, TRAF3IP2, FYTTD1, TNPO3, RANBP3L, CASC3, SSB, EIF6, SMURF1, KPNA2, EIF4ENIF1, APPL2, ZC3H11A, SFN, MCM3AP, APPL1, RBM8A, ASF1A,
ADAR, RANBP6, KPNA7, NPAP1, TMCO6, SNUPN, SARNP, PKD1, SRSF3, SMG7, ELAVL1, MAGOH, CDKN1B, IPO13, LTV1, PABPN1, LSG1, FAM53A, XPO4, RGPD2, ERVK-6, NCBP3, ENY2, NMD3, NXF3,
ZC3H11D, SMG6, NXF1, BUD23, FMR1, KPNA4, CDAN1, STRADA, ERH, STK4, IL33, FAM53B, UPF1, HIKESHI, NEMF, GCKR, RANGAP1, THOC5, THOC7, HNRNPA1, CFL1, CDKN1A, E2F3, RBM15B, MAGOHB,
RPAIN, TNPO1, RANBP3, TGFB1, MALT1, LUZP4, NXF2, XPO6, KPNA3, PRICKLE1, IPO11, BCL3, ATF2, KPNA5, FAM53C, RBM33, CALR, SYK, SPRN, ASF1B, UPF2, NOP9, CHTOP, TERT, NCBP2,
THOC1, THOC6, ZC3H11C, CCHCR1, SQSTM1, PCID2, SDAD1, GPN1, CETN2, KPNA1, CETN3, EGR2, CHP1, RITA1, NCBP1, POM121C, HNRNPA2B1, PTTG1IP, AKIRIN2, POM121B, STRADB, ATXN1, GPN3, RPL23, IPO9,
KPNA6, RGPD8, DDX19B, YTHDC1, NOTCH1, PHB2, WASHC4, RGPD3, EIF4A3, NXF5, DESI1, STAT3, IPO7, UBE2I, NCBP2L, HEATR3, DDX39B, SMG5, STK3, IPO4, SMG1, LZTS2, MMP12, TNPO2, IWS1,
IPO8, DDX39A, EIF4E, POLDIP3, RPS15, ANKLE1, DDX19A, SIRT6, RGPD5, DDX25, RGPD4, CSE1L, IPO5, XPO5, RGPD1, ALYREF, POM121L2, TSC2, AGFG1
